Organism: Homo sapiens
Source: Harmonizome dataset DisGeNET Gene-Disease Associations
Set type: disease
Association: gene-disease associations curated from genetic association studies
Measurement: genetic association by data aggregation from genome-wide association and other genetic association studies

Genes (8):
- AIP (AHR interacting HSP90 co-chaperone)
- GH1 (growth hormone 1)
- GHRH (growth hormone releasing hormone)
- GPR101 (G protein-coupled receptor 101)
- IGF1 (insulin like growth factor 1)
- SST (somatostatin)
- STMN1 (stathmin 1)
- TCF4 (transcription factor 4)

Gene set: Chromosome Xq26.3 Duplication Syndrome
Link: https://www.disgenet.org/browser/0/1/0/C3891556
